Bipolaris zeicola 26-R-13: curated Gene Ontology annotations
Source: UniProt-GOA
Evidence codes: EXP inferred from experiment; IDA direct assay; IMP mutant phenotype

extracellular region (cellular component, GO:0005576)
- COCCADRAFT_88813 (Polyglycine hydrolase): located in, IDA PMID:25966977; located in, IDA PMID:36762862; located in, EXP PMID:21453431

effector-mediated suppression of host defense response (biological process, GO:0140590)
- COCCADRAFT_88813: involved in, IDA PMID:25966977; involved in, IDA PMID:36762862

serine-type endopeptidase activity (molecular function, GO:0004252)
- COCCADRAFT_88813: enables, IDA (has input UniProtKB:P29022) PMID:36762862; enables, IDA PMID:25966977; enables, IMP (has input UniProtKB:P29022) PMID:25966977
